# eye disease

Organism: Homo sapiens
Source: DISEASES (Jensen lab), knowledge channel; confidence from 1 to 5

An eye and adnexa disease that is located in the eye.

Genes annotated directly (6):
- APOE (apolipoprotein E): confidence 4, AmyCo | confidence 5, MedlinePlus
- C3 (complement C3): confidence 4, AmyCo; UniProtKB-KW | confidence 5, MedlinePlus
- C9 (complement C9): confidence 4, AmyCo; UniProtKB-KW | confidence 5, MedlinePlus
- CST3 (cystatin C): confidence 4, AmyCo; UniProtKB-KW | confidence 5, MedlinePlus
- GSN (gelsolin): confidence 4, AmyCo | confidence 5, MedlinePlus
- TGFBI (transforming growth factor beta induced): confidence 4, AmyCo | confidence 5, MedlinePlus

Genes annotated directly: confidence 4, UniProtKB-KW (163):
ABHD12, ABHD5, ADGRV1, AGBL5, AGK, AGPS, AHR, ALMS1, ARHGEF18, ARHGEF18-2, ARL2, ARL6, ARSG, ASB10, BBS2, BFSP1, BFSP2, CAPN15, CDH23, CEP250, CEP78, CFAP418, CHMP4B, CIB2, CLCC1,
CLPB, COL11A1, COL18A1, COL2A1, COPB1, CRB2, CRYAB, CRYBA1, CRYBA2, CRYBB1, CRYBB3, CRYGB, CRYGC, CRYGD, CRYGS, CTDP1, CYP27A1, DHDDS, DKC1, DMPK, DNMBP, EBP, EFEMP1, EPG5, EPHA2,
ERCC2, ESPN, EXOSC2, FAR1, FLVCR1, FTL, FYCO1, GALK1, GALT, GCNT2, GFER, GJA3, GLS, GNAT1, GNB3, GNPAT, GPATCH3, GRK1, HARS1, HGSNAT, HK1, HKDC1, HSF4, HYCC1, IARS2,
IDH3A, IFT140, IFT172, IFT54, IMPG1, INPP5K, KCNA4, KIAA1549, KIF3B, LEMD2, LIM2, LOC102724652, LONP1, LOXL1, LSS, LTBP2, MAK, MED27, MIP, MSMO1, MT-ATP6, MT-CYB, MVK, MYH9, MYO7A,
MYOC, NEK2, NOP10, NPHP1, NPHP4, NTF4, NUP188, NYX, OCRL, OFD1, OPA3, OPTN, PANK4, PCDH15, PCYT1A, PDZD7, PEX7, PHYH, PIK3C2A, PISD, PNPLA6, POMGNT1, PPP2R3C, PRPF4, PRPF6,
PRPS1, PSMC3, RDH11, RECQL4, REEP6, RP1L1, SAMD11, SCAPER, SDCCAG8, SIPA1L3, SLC16A12, SLC2A1, SLC33A1, SLC4A4, SLC7A14, SMG8, SNX3, TBK1, TDRD7, TEK, TKFC, TLCD3B, TLR4, TMCO1, TMEM216,
TRNT1, TRPM3, TUBB4B, UNC45B, USH1C, USH1G, VCAN, VIM, VPS4A, VWA8, WDR36, WFS1, WHRN

Genes annotated directly: confidence 5, MedlinePlus | confidence 4, UniProtKB-KW (139):
ABCA4 ABCB6 ADAM9 AIPL1 ALDH1A3 ARMS2 BCOR BEST1 BMP4 C2 CA4 CACNA1F CDHR1 CEP290 CFB CFH CFI CLRN1 CNGA1 CNGA3 CNGB1 CNGB3 CNNM4 CRB1 CRX
CRYAA CRYBA4 CRYBB2 CX3CR1 CYP1B1 DHX38 DRAM2 ELOVL4 ERCC1 ERCC6 EYS FAM161A FBLN5 FOXC1 FOXE3 FZD5 GDF3 GDF6 GJA1 GJA8 GPR179 GRM6 GUCA1A GUCA1B GUCY2D
HCCS HMCN1 HMGB3 HMX1 HTRA1 IDH3B IMPDH1 IMPG2 IQCB1 KCNJ13 KCNV2 KLHL7 LCA5 LRAT LRIT3 MAB21L2 MAF MERTK MFRP MITF NAA10 NHS NMNAT1 NR2E3 NRL
OTX2 PAX6 PCARE PDE6A PDE6B PDE6G PITPNM3 PITX2 PITX3 POC1B PRCD PROM1 PRPF3 PRPF31 PRPF8 PRPH2 PRSS56 RAB28 RAB3GAP1 RAB3GAP2 RARB RAX RAX2 RBP3 RBP4
RD3 RDH12 RGR RHO RIMS1 ROM1 RP1 RP2 RP9 RPE65 RPGR RPGRIP1 SAG SEMA4A SHH SIX6 SLC24A1 SMCHD1 SMOC1 SNRNP200 SOX2 SPATA7 SRD5A3 STRA6 TENM3
TMEM67 TOPORS TRPM1 TTC8 TTLL5 TULP1 UNC119 USH2A USP45 VAX1 VSX2 WDR19 ZNF408 ZNF513

Genes annotated directly: confidence 5, MedlinePlus (144):
AADAC, ACTB, ACTG1, ADAMTSL4, AGBL1, ALX1, ARR3, ASPM, ATF6, ATOH7, ATP1B1, BMP7, C12orf57, CABP4, CACNA2D4, CAST, CC2D2A, CERKL, CETP, CFAP410, CFHR1, CFHR2, CFHR3, CFHR4, CFHR5,
CHD7, CHM, CHN1, CLDN19, COL10A1, COL4A1, COL4A3, COL4A4, COL5A1, COL8A1, COL8A2, COX7B, CRIM1, CTNNB1, CYP4V2, DCN, DOCK9, DPYD, ERCC5, F13B, FADD, FAM111A, FBN1, FILIP1L, FNBP4,
FNDC3B, FOXL2, FOXO1, FRAS1, FREM1, FREM2, FRK, FRMD7, FSCN2, FZD4, GLI2, GNAT2, GPR143, GRIP1, HGF, IGBP1, IL1A, IL1RN, KANK4, KAT6B, KIF11, KIF21A, KMT2D, KRT12, KRT3,
LAMC1, LIPC, LOX, LRP2, LRP5, LRPAP1, MAFB, MAP2, MIR184, MT-TS2, MYCN, NDP, NDUFB11, OAT, OPN1LW, OPN1MW, OPN1SW, P4HA2, PAX2, PDE6C, PDE6D, PDE6H, PHOX2A, PIGL, POLR1C,
POLR1D, PORCN, PQBP1, PRIMPOL, PTCH1, PXDN, RB1, RDH5, RERE, RGS9, RGS9BP, RLBP1, RPGRIP1L, RS1, SALL1, SALL2, SALL4, SCLT1, SCO2, SEMA3E, SIX3, SLC39A5, SLC4A11, TBC1D20, TBC1D32,
TBX22, TCF4, TCOF1, TFAP2A, TIMP3, TMEM98, TMX3, TNFRSF10A, TSPAN12, TUBB2B, TUBB3, VSX1, WNT10A, YAP1, ZEB1, ZEB2, ZIC2, ZNF469, ZNF644

Genes annotated directly: confidence 4, AmyCo (5):
- ACTA2 (actin alpha 2, smooth muscle)
- APCS (amyloid P component, serum)
- CLU (clusterin)
- LTF (lactotransferrin)
- SERPINA1 (serpin family A member 1)

Further genes annotated to more specific terms (133):
APP, DTNBP1, TSHR, MT-ND5, SNAI2, RRM2B, HSPG2, ADAMTS10, MT-CO3, SLITRK6, RAB27A, CTNND1, LARGE1, CD40, SERPINA3, SELENON, SCGB3A2, SDC1, AP3B1, DNAJC30, B4GAT1, MT-ND1, RYR1, B3GALNT2, BLOC1S3,
VPS13B, AP3D1, NDUFS2, SACS, B3GLCT, TYRP1, CRPPA, HPS1, TP63, HPS5, TYR, HLA-B, VHL, PACRG, NOG, HPS4, MGME1, MMP14, TGFBR1, BLOC1S6, DAG1, MC1R, FGFR3, PRKN, SAA1,
FGF10, SLC45A2, MAPT, MT-ND2, BLOC1S5, ITM2B, MYO5A, RXYLT1, NOD2, MT-ND4L, RRM1, POMT1, MLPH, TK2, AANAT, SLC24A5, DCT, HLA-DRB1, TWNK, TGFB2, TLR1, MT-ND4, SLC9A6, CTLA4, TGFBR2,
ITPR1, POMK, UBE3B, KIT, TYMP, AGRN, TIMM8A, RNASEH1, HPS6, SIL1, SDC3, FKRP, POMGNT2, MT-CO1, SLC25A4, DNA2, IL2RA, BDNF, POLG2, TOP3A, CYP27B1, DGUOK, CISD2, MT-ND6, PTPN22,
IRF6, TLR2, POLG, RAB18, LYST, WT1, OCA2, STIM1, TGFB3, ARX, PRICKLE3, FGFR2, SMAD3, MT-TI, LTA, SDC2, AFG3L2, CDH1, TTR, PNKP, POMT2, OPA1, FKTN, SPG7, ZFYVE26,
TG, PLG, LRMDA, GPC1, PHGDH, HPS3, MT-TL1, SAA2

Identifier: DOID:5614
Synonyms: eye diseases; eye disorder
Parent terms: is a sensory system disease
Child terms with annotated genes: corneal disease (47); leprosy (6); microphthalmia (66); lens disease (118); ocular motility disease (30); visual pathway disease (4); lacrimal apparatus disease (4); blindness (25); Marfan syndrome (6); glaucoma (15); optic nerve disease (24); pupil disease (1); uveal disease (16); conjunctival disease (1); eyelid disease (10); retinal disease (211); fundus dystrophy (140); Vision Disorders (40); eye adnexa disease (9); Eye Manifestations (1); Hereditary Eye Diseases (258); Eye Neoplasms (3); Eye Hemorrhage (1); Eye Abnormalities (122); ocular hypertension (15); orbital disease (9); eye degenerative disease (176); refractive error (31)
